hsa-miR-490-5p
Homo sapiens, DIANA-TarBase v9

Targets supported by HITS-CLIP (1242):
HSPA1B, G3BP1, CEBPZ, CALM3, TADA3, FAM124A, EXTL3, WDR44, TRAPPC13, SENP6, DYNLT2B, UBA1, SERTAD1, ZNF264, PC, PCDHA11, SOX11, CRY2, CCNT2, TPP1, AMACR, CCT5, HUWE1, DENND1B, PCBP2,
SLC38A1, B4GALT6, MVP, TBPL1, PCDHA5, RER1, MINDY2, BICD1, SORBS1, ITPK1, WAC, SMIM14, CXXC4, MAP6D1, SALL1, RNF139, DNAJC6, HERC2, UGCG, MAP2K1, ENSG00000255339, DBNDD2, CHMP2A, PCDHA10, SPATA20,
ASTN1, KIAA0232, ST18, TP53INP2, SCN1A, GAB2, UNC5D, MMP16, RAF1, PPM1E, MAP3K2, CALR, PCDHAC2, DMAP1, SORD, NCAPD3, TF, ADAM9, CYFIP2, BCL11B, ENSG00000272741, HNRNPL, GALC, MYCBP2, RNF157,
CKM, SLC9B2, ZBED6, CERT1, ENSG00000286001, BAIAP2, PPP1R3F, SLC4A4, HECTD1, CNDP2, NCKAP5, ZDHHC17, FAM114A2, FAT3, ATP2B3, ARMC6, DSC2, SACK1H, BCL2, NF1, SEPTIN10, TMTC3, RAB5B, LOC112694756, PA2G4,
INSIG1, NR3C1, TGOLN2, NAALADL2, BHLHE22, MGAT5B, KATNB1, ELAVL3, TTN, VPS33A, PHF19, FAM222B, ERLIN2, NFIA, KATNBL1, DOCK5, ATL1, ENSG00000198211, KALRN, PAIP2B, HECTD2, STXBP5, ENSG00000288674, ZC3HAV1L, TJP1,
TAOK3, SH3GL2, ORMDL3, YWHAZ, ALDH1L2, SRRM2, TRAF3IP2, PEX1, STAG1, PRKDC, OXR1, SNURF, PARM1, ZDHHC23, RNF4, USP45, GABRB1, MAP1B, GAREM2, PHYHIPL, KLF12, KPNA5, CBX2, NOAZFP, TIMMDC1,
MOB1A, NFE2L1, ADRB1, KLHL24, PDE4DIP, RAB11FIP4, BMPR2, UBE2O, PTPN3, ZBED3, SEPTIN3, RASL11B, MOB3B, LRRTM3, FLNC, SRSF1, HSPA4L, DYNC2H1, CEP95, WDR33, CYP1B1, PIGK, LTBP2, NRDC, IL6ST,
NRXN3, ZNF134, PCSK1, PLXND1, STT3A, ERMN, METAP2, MAL, PROC, PABPC1, HID1, PPM1G, LMTK2, EXOC7, CEP170B, YWHAG, ARL4D, MTIF3, TMEM131, ATP1A1, TNFSF10, CMIP, CNOT9, ETV5, CPE,
RANBP6, MYH9, KCNK3, TIMP2, CIT, DPYSL2, CAMSAP2, KMT2D, HSPH1, PDE1A, PRR3, LMBRD2, ERV3-1, TLL2, C5orf24, PRRC2A, TTC39C, PPP2R5E, RAB5A, SP3, ENSG00000260092, IRS4, MYZAP, PCDHA6, APBB2,
MTMR2, LTBP1, WASHC4, CELF2, BOLA2, HTT, LRRC3B, CAPRIN1, PCDH18, TMEM59, SNX17, INTS4, KLF7, FARSB, NETO2, HS3ST2, TMEFF1, VCP, PLPPR4, ENSG00000289791, WDR6, PRR12, SARNP, PPM1H, SMAD4,
PRXL2A, PTPN13, SLC6A1, VSIR, ECT2, MATR3, R3HDM2, ENSG00000289697, DGUOK, GRIN2A, PRELID1, RNF20, XAB2, FOXP1, NALF2, SEMA6A, SMARCD1, CEP350, ELF2, PSMD14, RNF19A, PTPRG, EP300, CPD, UBA3,
KIF3A, HMGCS1, HAUS2, SCN2A, TRIM23, TMEM170B, PHF12, CTNND2, CACUL1, ACAD8, SYNE2, FXYD6, RSBN1, CPNE4, NACC1, MAPKAPK5, BCAS1, SLC45A4, RAP2A, UNC13A, EPB41L3, PLCE1, NAV2, PPP2CB, UVRAG,
HDAC3, ZNF507, SLC46A3, PTEN, EVI5L, ACVR2B, ENSG00000266086, CHD5, UBE4A, ENSG00000285130, ACTN4, SLC4A8, MAPK1IP1L, AHI1, DDX17, LRRC2, ENSG00000254692, ZBTB18, SYT11, CCND2, PFDN6, ZHX1, PALM2AKAP2, GAS7, SELENOT,
AGO2, PANK3, MRPS35, MAP3K3, AAMP, OGT, GPD2, TULP4, TCP1, ATP6V1C1, KCNA1, ENSG00000256825, HIF3A, LRRC73, SLC6A11, ERGIC2, EIF2B4, CTNNA1, ACLY, ECHDC1, HARBI1, KDM3A, NT5DC2, CLTC, GLTP,
KCNAB2, SETX, NAA25, ANKH, DHX36, LYSMD1, PKP4, SEMA7A, CSNK2B, THBS1, LANCL1, ZNF622, PER3, RGS2, STAU1, MMS19, TRAF7, CADM3, KIAA1549, SCN8A, ENSG00000283765, ANGEL2, ZNF625, PPARGC1B, ATF7,
TNFRSF21, KCNH2, TANC2, TNRC6B, USP22, LIG4, SEZ6L2, DYRK1A, EFNB2, SHANK2, NRXN1, LRCH2, H4C3, PPIL3, MYL9, LRFN5, SLC4A10, UBR1, MTOR, AP1G1, SNX6, XRN2, CARD19, ZBED1, DPY19L3,
BRD4, MSRB3, ADPRH, UBE3B, STAB1, NNT, MCM3, PTPRN2, NUP50, PCDHA13, NDUFB3, RAB12, BIRC6, ZMIZ1, FECH, CUL5, WWC1, JUP, KCNMA1, PPP1R8, DACT3, HNRNPF, SLC25A32, PIGB, ENSG00000268083,
CASK, KIF2A, DSCAML1, ARHGEF7, ZYG11B, ABLIM3, NELL1, ENSG00000285854, ATP8A2, PCDHAC1, EFTUD2, CARF, ENSG00000281348, ADGRL2, CPOX, TTC7B, STOML2, FOXK1, NIPBL, SUV39H2, FNDC3B, TBC1D15, E2F5, GGT7, POMGNT1,
SNX27, TRPC5, FZD6, SNRNP200, VPS39, ENSG00000288699, KLHDC10, PRUNE2, ATP2B2, CMYA5, MACF1, MRS2, VANGL1, BRD2, AMBRA1, GPD1L, YTHDF3, PARD6B, TRIM2, RABL6, EDIL3, SRP72, MSANTD3-TMEFF1, FUT1, SNRPN,
ATXN7L3B, ZFY, DOCK7, POMK, RAD23B, EGR3, ANKIB1, FBXO46, VPS41, MRRF, SRP9, VPS13C, TMCO1, CCNT1, TMEM67, FAR1, FOXG1, ADRA2A, QSOX1, RICTOR, ARHGEF6, MYH10, TTC21B, MAPDA, STRN3,
KCTD20, DGKG, UNC50, RAB39B, MIER3, VSTM2L, CDK19, APH1A, KIDINS220, ENO1, CA8, KIAA2013, POLR2B, SATB2, EFCAB14, PDGFC, DAPK1, CEP20, MNT, SESTD1, ENSG00000282218, PIK3R2, EXOC2, PIK3R3, FAM186B,
B4GAT1, PSMD3, SYNGAP1, PPP4R3A, PDE8A, SLC30A1, FLNB, TMEM267, EML2, NRIP1, MYOM3, CACYBP, RAP2C, FBXW7, THOC7, ZBED4, TIMM9, SEPTIN5, PRKAR2B, TAB3, FOXQ1, ATP1A2, PSMD2, KARS1, PPTC7,
PCDH17, MARK1, ADSS2, LYST, PNISR, TINAGL1, MOBP, ZBTB6, PRKCG, INPP4B, PCNP, RABGAP1, CNTNAP1, PCDHA12, SLC7A11, ALAS1, SMARCA2, NIPA1, PLEKHG1, INSR, SLAIN1, GNB4, MTF2, SNX10, ZNF548,
PPM1K, STAT6, NMRK2, ASB14, AACS, REL, TESPA1, DIXDC1, SHTN1, WIPF2, SAMTOR, PCDHA4, EPHB6, AKAP13, MAPRE2, SYN1, MRAS, ICMT, CHRM1, DCBLD1, ENC1, MED25, KBTBD4, TM9SF2, DAP,
TMBIM6, ZC3H11A, NARF, TBC1D9B, TNKS2, MCM2, GNA13, CSTF2, WNK3, SLC46A1, AFG3L2, ITGA2, GLT8D1, MED23, TOM1L2, GRIA2, SPTBN1, NF2, SF3B2, RPGRIP1L, NCAN, TUBB4B, ARHGAP32, SYS1-DBNDD2, VEZT,
CTNNA3, SLC9A1, SRPRA, LATS1, EARS2, NARS1, MYO1D, ERICH3, SPECC1L, ST6GALNAC6-1, TRIM9, MEAF6, ENSG00000258465, RBSN, SLC1A4, DNM1L, PTPRD, UHMK1, GLCCI1, CYCS, NECTIN3, NEO1, GAPDH, AP2B1, ZFHX3,
HOOK3, ZBED8, PSMB6, CYRIB, TMEM14C, PCDHA7, ARHGAP5, EMSY, UNC79, PNRC1, UFL1, ADGRL3, ENSG00000260371, MFGE8, ENSG00000285708, TGFBR2, DCX, TCTN2, STRIP2, PLCG1, PDE1B, TUBGCP4, WASHC5, SLC26A4, GGT1,
AGFG1, ELMOD1, SUFU, YTHDC1, ANKRD34C, MAEA, HEATR5B, ANKZF1, SEPTIN11, MRPL45, USP46, UBN2, PPP2R5C, PDCD10, GPR37, DNAAF5, STON2, DNAAF9, CEP19, COG8, SMARCC2, TM4SF19-DYNLT2B, GCC2, LCORL, PLCB1,
ENSG00000263809, TMEM168, STX1A, TRPC4AP, SLX4, STX7, YWHAB, CHMP1B, SF1, HERC3, KANK4, ENSG00000286239, SLITRK3, ANO10, CCDC80, ESYT3, CANX, CNTNAP5, FGD4, HIPK3, ZZEF1, KLF9, BRD3, NFIX, CASTOR2,
PKM, SLC12A6, TRIOBP, GDI1, SIRPA, PIAS3, NDC1, PDLIM3, CAPN2, CD164, TOMM22, OTUD7A, PBX2, KCTD16, MYO1B, NRBP1, IL33, SPECC1L-ADORA2A, STX12, PRKCB, FSTL1, ADCYAP1R1, PSD3, PRKACA, PRELP,
CFAP221, NOMO1, SLC1A5, TM9SF1, GUCY1B1, DGKB, ENSG00000258830, FAM193A, CWC15, MPC2, DST, ZBTB34, ANKRD26, FHIP1B, CCNI, PCDHA8, HSPB1, OBSL1, COA4, OGN, JAKMIP2, SLC27A1, CHD7, RAB5C, TUBGCP2,
VDAC3, EIF3A, GRAMD1B, TMEM158, MYO1E, DOCK9, NUP205, C1QTNF3-AMACR, SYT17, PPFIA2, FBXL18, BTBD7, GCH1, CBR1, ZDHHC21, ARL4C, EIF6, AXL, ARL5B, PLCXD3, SHISA9, COG3, ETNK1, USP32, LPL,
ZFYVE28, PPP1CB, CLSTN3, SOX6, RPS19, AVL9, OSBPL2, PRRC1, NSD3, PFKM, NDUFB8, DCAF8, SDC3, COBLL1, SYNE1, CERS6, MOSMO, SLC30A9, DIP2B, CDC40, LGMN, VANGL2, AHSA1, H3C2, HLCS,
RINT1, PHTF2, CKB, H3C3, BRD10, PIM1, PPIP5K2, SGMS1, AMFR, TEP1, CNBP, DHX33, BCKDHA, RUVBL2, LRRC8B, SMG1, TENM1, PHKB, MAP4K4, CHL1, GRIA4, GABRA1, H3-5, ICE1, IARS1,
ABCG1, LIX1L, ARID4B, LRRC4B, MRO, LRP2, CPLX2, ADNP, CGRRF1, FDFT1, SV2B, RPS3A, RPE, COPA, PPP1CC, PDE8B, BORCS8-MEF2B, MAPK8, NOVA1, NEFM, CAB39, LRP1, CDK2, TEX30, SEMA5A,
B3GAT2, SPHKAP, PIAS1, AARS1, TBK1, ZEB2, CENPB, KIF21B, SLC44A1, GPATCH2L, SAR1A, C4orf33, PTBP3, CBL, GBA2, FEM1B, EIF1AX, SPRED1, IFIT2, HLTF, UBR5, URB2, NADK2, TOLLIP, NFAT5,
ZNF398, ENOX1, OSBP, ZNF711, URB1, HIC2, STT3B, COL4A1, FCGBP, LRP1B, AMER2, SYT12, RGMA, SREBF1, NECAB1, SLC40A1, SEH1L, HS2ST1, PLXNA2, ANKRD40, ARF3, PSMD7, PTPRK, CDH8, MORF4L1,
NDUFB6, CNP, VPS13A, CCDC6, PCDHA1, TNRC18, ENSG00000285547, SERINC1, KANSL2, MGAT5, PDS5B, RBMS2, CASC3, CUL4B, SLC25A16, AGPAT5, NEMP1, TUBB2A, TRAM1L1, ATL3, COG6, TNFAIP3, ZFYVE9, PCDHA2, ZNF268,
SBF2, CTSH, MCL1, C18orf54, PALS1, DCP1B, RAB6A, TRIO, SLC24A2, LIN7A, ELP3, PRRC2C, ELAVL2, DLGAP1, PALS2, H2AZ2, P3R3URF-PIK3R3, TNNI1, KIF21A, DYNC1LI2, PSEN2, APC, PSMB2, HIPK2, TMT1A,
FHL1, CLSTN2, RPL26, ENSG00000263020, CNDP1, KPNA3, EIF1, ENSG00000259900, PMP2, GASK1B, KLHL7, EIF3M, SF3A1, ACBD3, AP2A2, PCDHA9, TEFM, HMOX1, ATXN2, UBR4, SMC4, DNAJA4, PRPF8, FBXO42, CLVS2,
PURA, NAMPT, CCND3, MRTFB, CCND1, MICAL2, UNC80, AFDN, MTURN, BACH1, HDGFL3, DCLK1, SYT16, CAMK1D, ZNF462, RSRC2, GCOM1, FAXC, NPTXR, GPR180, VPS35L, CNOT3, SDHA, PAK1, ZNF616,
PLP1, ELP1, SEMA4F, ADCY6, SORL1, FMNL2, COL6A2, CADPS, PROSER1, PGRMC2, C3orf70, RNF144B, TMPPE, ERGIC3, TMEM231, LRP12, TBL2, AFF4, ISLR, THSD7A, PTCH1, ARL6IP5, EIF3G, NUP153, MCM3AP,
BRSK2, SMCHD1, EIF4G1, ZNF318, WASF1, HMGXB3, AK1, RIMS2, DNAJC11, UTRN, EIF1B, PSMB4, SLC2A12, NWD2, TAGLN2, CDON, ATP2A2, DCUN1D5, SPTAN1, FGFR1, GPI, PYCR2, RECQL4, TTYH3, H3C8,
CNOT8, NCALD, MYBPC3, DHTKD1, SNRPD3, QSER1, NCAM1, FOS, CCT3, FBXL17, CCSAP, GPR21, KIFAP3, CREB1, ZNF226, KIF5A, DYNC1H1, CRIPT, PACS1, UQCRC1, NAPG, GOT1, OSBPL6, VSTM2A, ENO2,
HNRNPA1, KCNH5, DNAJC2, SNAPC3, SIAE, SLX4IP, ST8SIA3, PTCH2, GALNT17, PCLO, TYW3, UBQLN2, RPS6KA3, MORF4L2, ARPP19, MPDZ, TMEM62, AHCYL1, CPSF6, RBBP4, LTA4H, TIMM17A, PLXNC1, ITGA9, ATG14,
VAPB, LRRC8A, SOCS5, GIN1, GLUD1, POM121, DIS3, GLUL, TNXB, ENSG00000257411, CACNB2, BCLAF3, MEGF10, CHD8, CALM1, GSTP1, MCTS1, ATG13, SS18L1, SEC63, KCNJ6, PGGT1B, ELOVL4, KPNB1, SH3BGRL,
ITSN1, WDFY1, GRSF1, ALDH5A1, SPTBN4, CDKL2, UBR3, CCDC88A, CNPPD1, MXI1, SON, TNRC6C, ENSG00000256861, CTNNA2, SYNJ1, MT-ND5, TRPS1, HPS3, CTNNB1, MEF2C, HACD2, ENSG00000257390, SV2C, ALDOA, BTD,
DAG1, TXNRD1, JAG2, NETO1, ENSG00000268173, TACC1, SLC7A6, TRHDE, SUN1, DNAJB14, SNCB, AMER3, AKAP11, BPNT2, WDR7, ENSG00000285982, ATP13A1, UBL3, TAF1, AHNAK2, NAV3, CDH18, PDE4D, CFH, TPST1,
SEPT5-GP1BB, SLC12A5, EWSR1, NR4A1, WWTR1, PPP2CA, SYT14, DNER, BLTP1, ETNPPL, TVP23C-CDRT4, MSH2, ACSL4, AGO1, SCRN1, DPF2, PCDHA3, ATRNL1, TMEM240, PAFAH1B2, IKBIP, SERPINF1, IGFBP5, ADGRG1, MARF1,
EXOSC1, RACGAP1, OPCML, ATM, SFT2D2, RAB3B, RCAN1, SLC25A4, DCTN5, ME2, ARSA, LRCH1, CLDND1, TIAM2, FNDC3A, MPI, ENSG00000255835
